lens disease
Xenopus tropicalis, Alliance of Genome Resources disease annotations

An eye disease that affects the lens of the eye, which is the transparent disc that focuses light to the photosensors in the back of the eye.

Identifier: DOID:110
Synonyms: lens diseases
Parent terms: is a eye disease
Child terms with annotated genes: lens subluxation (4); cataract (197)
Evidence codes: IEA electronic annotation

Associated genes (1):
- adamtsl4 (ADAMTS like 4): implicated via orthology, IEA based on Adamtsl4 (Mmu)

Further genes annotated to more specific terms (200):
MGC75752, cryga.3, pikfyve, gja3, LOC101730710, sipa1l3, nfe2l2, hspb6, il18, gja8, sod1, LOC116406455, nr3c1, LOC101731560, vim, epg5, bfsp2, far1, dnase2b, rab3gap2, galt, srd5a3, crygdl.24, crygdl.40, jam3,
crygdl.2, cryga.7, nop10, ercc1, crygdl.31, b2m, bfsp1, sil1, fas, LOC116412116, LOC100490478, XB22062350, g6pd, sirt1, slc2a3, rab3gap1, map2k1, LOC100490987, LOC100490813, gsr, crygdl.15, hsf4, bcor, pik3c2a, LOC100491539,
crygdl.43, gpx1, slc45a2, ctdp1, rbm24, tkfc, hspa1l, LOC100490647, slc25a4, LOC116412119, galk1, cryba1, lim2, hycc2, crygdl.27, crygdl.11, gstm1, pon2, ercc2, casp9, hsp70, pitx3, cryga.6, brca2, crygdl.34,
lemd3, cryga, gcnt2.2, p3h2, hspb1, crygdl, abhd12, cryga.2, LOC101731459, cryab, mip, slc16a12, LOC100490385, cryba2, tdrd7, LOC116412008, nhs, crygdl.23, adam10, akr1b1, cat.2, agk, crygdl.32, hspb8, gemin4,
cryga.4, cryba4, clpb, LOC100496716, crygdl.5, ogg1, xylt2, cth, anxa1.3, fto, cat.3, ccs, cat, crim1, crygdl.12, dkc1, gclc, atm, crygdl.28, vps13b, crybb1, hspg2, rab18, cck, crygdl.19,
hycc1, crygdl.29, opa3, LOC100488960, sord, aldh18a1, xdh, crygdl2.2, crygdl.9, supt7l, LOC108644466, fbn1, LOC101731166, crygdl.37, epha2, pax6, crygdl.35, inpp5k, gfer, hspa1b, tbc1d20, fdft1, wfs1, crygdl.25, arl2,
cryaa, gls, cdkn1b, crygdl.44, asph, LOC116412112, LOC100492272, slc9a1, LOC100486003, crygdl.33, crybb3, crygdl.30, timm29, casp3.2, crygdl.7, fgf2, tiam1, crygdl.22, xrcc1, lss, slc25a5, LOC100489735, LOC116406504, crygdl.47, wrn,
maf, crygdl.6, dnmbp, anxa1, crybb2, slc33a1, crygdl.13, med27, LOC100491214, chmp4b, LOC101731848, pgrmc1, ints1, crygbl.2, gstt1, crygdl.48, mthfr, hspb2, unc45b, crygdl.16, crygdl.14, trpm3, LOC116406474, itm2b, pank4
